Organism: Homo sapiens
Source: Harmonizome dataset GO Molecular Function Annotations 2015
Set type: molecular function

Genes (152):
MAPK10, OXSR1, TRAIP, IRAK1, MAP3K3, MAP3K20, NLK, TYRO3, ERBB2, LYN, SMAD2, MAPK12, PGAM5, MAP2K3, DOK2, AMHR2, ARF1, MAPK9, PLCG1, FLRT1, TAOK1, MAP4K4, TAOK2, STRADA, MAPK6,
CD19, PLCE1, MAP4K2, KCNH4, EGFR, ACVR1C, INSR, PAK4, NCR1, KCNH1, ACVR1, ACVR2A, ITPR1, PPP4C, ACVR1B, SMAD6, FCGR1A, DAXX, IFITM1, ENG, MAPK4, TIAM1, STK3, CD3E, BAG4,
BAG1, CASS4, KCNH8, RGS14, DCLK1, SMAD7, MAP3K14, MAP4K5, GNAZ, PIP4K2B, ADRB1, KCNH3, MAPK8, MAP4K3, SMAD9, MAPK15, CNTLN, DOK1, ADCYAP1, PAK2, KIT, TGFB2, MAP3K12, ACVR2B, PDCL,
KDR, IL33R, MAPK14, NSMAF, SYK, MAP3K2, STK4, MAPK7, SBK2, MAP2K1, STRADB, SLK, MAP3K8, MAP3K10, TIAM2, TBL3, TNIK, FLRT2, IKBKE, ITPR2, CDKN1B, KCNH5, MAPK13, BRAF, STK39,
TGFBR1, PAK6, MAP3K6, MAP3K19, MAPK11, RAF1, TYROBP, MAPK1, MAP3K4, MAP2K6, ERBB4, MAP3K21, KCNH2, ALK, MINK1, BMPR1B, MAP3K7, MAP3K13, MAP3K5, ACVRL1, PAK5, MAP3K11, IL4R, MAP4K1, SMAD1,
FLRT3, NRK, SMAD5, PAK1, TAOK3, SMAD3, TGFBR2, BMPR2, MAPK3, NEK4, STK24, DOK5, BMPR1A, STK10, MAP3K9, RGS12, MAP3K15, DOK4, MAP3K1, STK25, NGF, RIPK3, PAK3, ARAF, MOS,
ITPR3, SMAD4

Gene set: receptor signaling protein activity
Conveys a signal from an upstream receptor or intracellular signal transducer, converting the signal into a form where it can ultimately trigger a change in the state or activity of a cell. (Gene Ontology, GO_0005057)
Link: http://amigo.geneontology.org/amigo/term/GO:0005057
